# muscle contraction

Organism: Bos taurus
Source: Gene Ontology annotations
Aspect: biological process
Evidence codes: IBA biological aspect of ancestor; IEA electronic annotation; ISA sequence alignment; ISS sequence or structural similarity

A process in which force is generated within muscle tissue, resulting in a change in muscle geometry. Force generation involves a chemo-mechanical energy conversion step that is carried out by the actin/myosin complex activity, which generates force through ATP hydrolysis.

Genes annotated directly (5):
- CHRNB1 (cholinergic receptor nicotinic beta 1 subunit): involved in, ISS
- FKBP1A (FKBP prolyl isomerase 1A): involved in, ISA PMID:11341768
- GLRA1 (glycine receptor alpha 1): involved in, ISS; IEA
- MYH1 (myosin heavy chain 1): involved in, IBA; IEA
- MYH2 (myosin heavy chain 2): involved in, IBA; IEA

Genes annotated directly: involved in, IBA (8):
TMOD4 TMOD1 MYH8 TMOD2 TPM2 TMOD3 MYH4 TPM3

Genes annotated directly: involved in, IEA (6):
- MYH7 (myosin heavy chain 7)
- MYL11 (myosin light chain 11)
- CLCN1 (chloride voltage-gated channel 1)
- CALD1 (caldesmon 1)
- MYL1 (myosin light chain 1)
- CACNA1S (calcium voltage-gated channel subunit alpha1 S)

Further genes annotated to more specific terms (64):
- ANK2 (ankyrin 2)
- ATP1B1 (ATPase Na+/K+ transporting subunit beta 1)
- ATP2B4 (ATPase plasma membrane Ca2+ transporting 4)
- CACNA2D1 (calcium voltage-gated channel auxiliary subunit alpha2delta 1)
- CHRNA1 (cholinergic receptor nicotinic alpha 1 subunit)
- CHRND (cholinergic receptor nicotinic delta subunit)
- CHRNE (cholinergic receptor nicotinic epsilon subunit)
- CHRNG (cholinergic receptor nicotinic gamma subunit)
- CSRP3 (cysteine and glycine rich protein 3)
- EDN1 (endothelin 1)
- EDN2 (endothelin 2)
- EDNRA (endothelin receptor type A)
- EDNRB (endothelin receptor type B)
- FKBP1B (FKBP prolyl isomerase 1B)
- GAA (alpha glucosidase)
- GRK2 (G protein-coupled receptor kinase 2)
- GSN (gelsolin)
- HTR1D (5-hydroxytryptamine receptor 1D)
- HTR2B (5-hydroxytryptamine receptor 2B)
- HTR7 (5-hydroxytryptamine receptor 7)
- JSRP1 (junctional sarcoplasmic reticulum protein 1)
- KCNA5 (potassium voltage-gated channel subfamily A member 5)
- KCNH2 (potassium voltage-gated channel subfamily H member 2)
- KCNJ2 (potassium inwardly rectifying channel subfamily J member 2)
- KCNJ5 (potassium inwardly rectifying channel subfamily J member 5)
- KCNMA1 (potassium calcium-activated channel subfamily M alpha 1)
- KCNQ1 (potassium voltage-gated channel subfamily Q member 1)
- MB (myoglobin)
- MYH14 (myosin heavy chain 14)
- MYL12A (myosin, light chain 12A, regulatory, non-sarcomeric)
- MYL2 (myosin light chain 2)
- MYL3 (myosin light chain 3)
- MYLK (myosin light chain kinase)
- MYLK2 (myosin light chain kinase 2)
- NEUROG1 (neurogenin 1)
- PIK3CA (phosphatidylinositol-4,5-bisphosphate 3-kinase catalytic subunit alpha)
- PTGER3 (prostaglandin E receptor 3)
- ROCK2 (Rho associated coiled-coil containing protein kinase 2)
- RYR1 (ryanodine receptor 1)
- RYR2 (ryanodine receptor 2)
- SCN11A (sodium voltage-gated channel alpha subunit 11)
- SCN1A (sodium voltage-gated channel alpha subunit 1)
- SCN1B (sodium voltage-gated channel beta subunit 1)
- SCN2B (sodium voltage-gated channel beta subunit 2)
- SCN3B (sodium voltage-gated channel beta subunit 3)
- SCN4B (sodium voltage-gated channel beta subunit 4)
- SCN5A (sodium voltage-gated channel alpha subunit 5)
- SNTA1 (syntrophin alpha 1)
- STAC (SH3 and cysteine rich domain)
- STAC3 (SH3 and cysteine rich domain 3)
- SULF1 (sulfatase 1)
- SULF2 (sulfatase 2)
- SYNM (synemin)
- TCAP (titin-cap)
- TIFAB (TIFA inhibitor)
- TNNC1 (troponin C1, slow skeletal and cardiac type)
- TNNI1 (troponin I1, slow skeletal type)
- TNNI3 (troponin I3, cardiac type)
- TNNT1 (troponin T1, slow skeletal type)
- TNNT2 (troponin T2, cardiac type)
- TNNT3 (troponin T3, fast skeletal type)
- TPCN2 (two pore segment channel 2)
- TPM1 (tropomyosin 1)
- VPS54 (VPS54 subunit of GARP complex)

Identifier: GO:0006936
Parent terms: is a muscle system process
Child terms with annotated genes: smooth muscle contraction (20); striated muscle contraction (47); muscle filament sliding (1)
